GO term: para-aminobenzoyl-glutamate hydrolase activity
Species: Escherichia coli K-12
Database: Gene Ontology annotations
Description: Catalysis of the reaction: para-aminobenzoyl-glutamate + H2O = para-aminobenzoate + L-glutamate.
Identifier: GO:0071713
Parent terms: is a hydrolase activity, acting on carbon-nitrogen (but not peptide) bonds, in linear amides
Aspect: molecular function
Evidence codes: IBA biological aspect of ancestor; IDA direct assay; IMP mutant phenotype

Genes annotated directly (2):
- abgA (p-aminobenzoyl-glutamate hydrolase subunit A): enables, IMP PMID:17307853; IDA PMID:20190044; IBA
- abgB (p-aminobenzoyl-glutamate hydrolase subunit B): enables, IMP PMID:17307853; IDA PMID:20190044; IBA

Complexes and other annotated entities (1):
- p-aminobenzoyl-glutamate hydrolase complex: enables, IDA PMID:20190044
